abnormal joint mobility
Mus musculus (genes given as human orthologs), Harmonizome dataset MPO Gene-Phenotype Associations

anomaly in the ability to move joints in a full range of motion and with ease (Mammalian Phenotype Ontology, MP_0008069)

Link: http://www.informatics.jax.org/searches/Phat.cgi?id=MP:0008069
Set type: phenotype
Association: gene-phenotype associations from phenotyping studies of knockout mice
Measurement: association by various assays depending on phenotype

Genes (11):
- ENPP1 (ectonucleotide pyrophosphatase/phosphodiesterase 1)
- MEOX2 (mesenchyme homeobox 2)
- CCN3 (cellular communication network factor 3)
- COL2A1 (collagen type II alpha 1 chain)
- ANKH (ANKH inorganic pyrophosphate transport regulator)
- ADGRG6 (adhesion G protein-coupled receptor G6)
- SLC27A4 (solute carrier family 27 member 4)
- COL11A1 (collagen type XI alpha 1 chain)
- LPIN1 (lipin 1)
- IL6ST (interleukin 6 cytokine family signal transducer)
- ACVR1 (activin A receptor type 1)
